Organism: Homo sapiens
Source: ChEA3 tissue library, brain
Content: genes co-expressed with the factor in samples of this tissue

Co-expressed genes (300):
TSPY8, FHIP1A, AC011513.3, CTC-518B2.8, RP11-298A10.1, SPATA31E3P, RP11-511P7.4, OR11K1P, PABPC1P6, RP11-644F5.12, HNF1B, RP11-757C15.4, RP11-697E2.9, HDC, RBMS2P1, OACYLP, MTNR1A, ZNF705EP, PDCL3P4, RP5-979D14.1, RP11-330C7.3, CIB3, RP11-163O19.11, RP11-708L7.9, RPS2P44,
XRCC6P4, RP11-397J20.1, MYF6, MTND5P22, ZNF705G, CCT5P1, IRF5P1, ARRDC3, RP11-211N8.3, RP11-173M1.5, TTC39DP, RP11-227D13.2, ABBA01000934.1, KLK8, CYCSP10, RP11-390G14.1, RP11-565J7.1, NCR3LG1, CNTNAP3P5, RP11-162A12.3, RP11-304F15.5, RP11-1084A12.1, RPL7P60, KRT8P21, P2RX1,
ZNF705A, GUCD1, C3orf62, RP1-308E4.1, HSPE1P13, KATNBL1P3, RGPD1, ZNF492, LAMA2, PKDREJ, RP11-608O8.2, SNRPGP15, SUMO2P14, LRRC37BP1, SERPINB12, DDX6P2, NAA25, RGPD2, PPIAP30, AASDH, FOXN1, RP11-367H5.8, ZNF326, RP11-74C1.2, RP4-657E11.10,
SNRPGP18, RP13-401N8.3, AK4P1, EXOSC5, AC007000.10, EIF1AD, RPL21P1, AC009120.3, RP5-994D16.11, RP5-1132H15.3, ZNF705D, CENPIP1, NPY5R, PFN1P3, SLC7A5P1, RP11-269G24.7, RP1-102G20.2, INTS9, GBE1, CTD-3236F5.1, CERS5, NPM1P11, OCA2, RP11-532F6.2, RPS2P41,
ANGPTL1, GUSB, FER, CTC-559E9.13, DCAF4L1, HOXD10, CTD-2192J16.17, PATL1, RP11-576C12.1, BP-2171C21.2, ZNF98, H2BC20P, CYP21A1P, OBI1, FAM43B, ADAT2, EIF2AK3, DCST2, ERLIN1, ZNF177, EIF2S3, RFFL, TGIF2, WIPF3, RPS20P33,
RP13-685P2.8, PRR13P2, CH17-260O16.1, AANAT, EEF1A1P19, SF3A3, SLC27A6, E2F8, ZNF833P, RP11-656G20.1, CYP4F12, PABIR3, RP11-288H12.3, ZNF546, ACAA2, GPATCH2, MOB1A, DPPA3, RP11-61N20.3, RP11-50D9.1, PGAP2, CDCA4P1, SRP9, OR10AA1P, MAGEE2,
GUSBP5, ITPRIPL1, SINHCAF, RP11-621H8.1, RPA1, OXSR1, NHLRC3, PDCD6IPP1, CTD-2533K21.3, HEXA, HSPA14, RPS15AP24, SHMT1, ZNF175, H2BC19P, TMEM222, BBS12, SAXO6, GPR183, RP11-90P5.1, ADAMTS9, PPIAP2, INTS2, MED28, RP1-228P16.7,
ANKRD44, CTD-2021K4.1, PDK1, RP11-111M22.2, FABP5P1, RP11-80H18.3, SKA1, CSPG4P12, RP5-1049N15.2, ZZZ3, HSP90AB1, H3-3B, PAPOLA, AXDND1, TEKT2, SPMIP5, TIMM21, PABPC1P3, ZIC2, RPSAP43, PIGV, VN1R12P, ZNF367, UHRF1, TEX56P,
PRSS16, ADAMDEC1, ABCB4, HELLS, MINDY4, DNAH3, RP11-472I20.5, RPL9P29, FEM1AP2, GDF5-AS1, ZNF876P, ELMO2, CTD-2021A8.3, PABPC5, RPS3AP44, SH2D3C, GJC3, MRPS17, PIGY, RP11-234B24.6, RAD54B, AC005752.10, RP11-152F13.13, RP11-278L15.3, NANOG,
EEF1B2P3, RP1-72A23.3, MYNN, PUDPP2, KYAT1, BIVM, RP11-2H8.4, MECOM, SELENOV, RP11-15E18.5, DHFRP1, BLK, HLCS, HDDC3, RPS18P9, RPS3AP3, MMAA, NUSAP1, HBP1, FRS2, BRCA1, RP11-619A10.1, BARD1, IFT56, SEPHS1P1,
WDR41, CLLU1, ADAT3, GPR171, MEI1, DNALI1, TRMT5, EXOSC8, RSL24D1P3, STK17B, CFL2, CKAP2L, RPSAP14, SRSF10, FCRL3, CENPN, ITPRID1, ZNF92, TRA2A, NSMCE2, DEPDC4, TBCCD1, RP5-1041C10.3, PIK3C3, RP1-223H12.5,
CIBAR1, RAD51AP1, PYGO1, KLF3, ZNF875, GLYATL1P2, UMPS, USP9YP22, AC017019.1, IFRD1, GUSBP4, KRTAP12-4, DEFB110, AC013269.5, TRIM60P3Y, RP11-331O9.2, TCP1, RP11-105L10.1, RP11-266I3.7, CH17-223I5.10, TSPY25P, IGKV2-14, RP11-395E19.5, KRT18P53, IGLV3-30

Transcription factor: ZNF705B (zinc finger protein 705B)
